# Importin-alpha, importin-beta-binding domain

Organism: Homo sapiens
Source: Harmonizome dataset InterPro Predicted Protein Domain Annotations
Set type: protein domain
Association: protein-protein domain associations by sequence similarity to domain signatures
Measurement: association by computational motif search

Genes (9):
KPNA6, KPNA3, TMCO6, KPNA4, KPNA1, SNUPN, KPNA7, KPNA2, KPNA5

Link: https://www.ebi.ac.uk/interpro/entry/IPR002652
